GO term: cellular response to reactive oxygen species
Species: Mus musculus
Database: Gene Ontology annotations
Description: Any process that results in a change in state or activity of a cell (in terms of movement, secretion, enzyme production, gene expression, etc.) as a result of a reactive oxygen species stimulus. Reactive oxygen species include singlet oxygen, superoxide, and oxygen free radicals.
Identifier: GO:0034614
Synonyms: cellular response to active oxygen species; cellular response to AOS; cellular response to reactive oxidative species; cellular response to reactive oxygen intermediate; cellular response to ROI; cellular response to ROS
Parent terms: is a response to reactive oxygen species; is a cellular response to oxidative stress; is a cellular response to oxygen-containing compound
Child terms with annotated genes: cellular response to hydrogen peroxide (83); cellular response to oxygen radical (19); programmed cell death in response to reactive oxygen species (4)
Aspect: biological process
Evidence codes: IDA direct assay; IEA electronic annotation; IGI genetic interaction; IMP mutant phenotype; ISO sequence orthology; ISS sequence or structural similarity

Genes annotated directly (24):
- Agap3 (ArfGAP with GTPase domain, ankyrin repeat and PH domain 3): acts upstream of or within, IDA PMID:16461359
- Atg7 (autophagy related 7): acts upstream of or within, IMP (occurs in non-terminally differentiated osteoblast) PMID:23981124
- Atm (ataxia telangiectasia mutated): acts upstream of or within, ISO | involved in, IEA; ISO
- Btk (Bruton agammaglobulinemia tyrosine kinase): involved in, ISO; IEA
- Fer (FER tyrosine kinase): involved in, IMP PMID:17606629
- Gpr37 (G protein-coupled receptor 37): involved in, IMP PMID:23690594; IEA
- Gpr37l1 (G protein-coupled receptor 37-like 1): involved in, IMP PMID:23690594; IEA
- Mmp2 (matrix metallopeptidase 2): acts upstream of or within, IMP PMID:17561096
- Mmp3 (matrix metallopeptidase 3): involved in, IMP PMID:20969476
- Mt3 (metallothionein 3): involved in, ISS; IEA
- Nme8 (NME/NM23 family member 8): acts upstream of or within, IGI with Txndc2 (occurs in sperm) PMID:23707457
- Park7 (Parkinson disease (autosomal recessive, early onset) 7): acts upstream of or within, IMP PMID:16624565
- Pdgfra (platelet derived growth factor receptor, alpha polypeptide): acts upstream of or within, ISO PMID:24190966
- Pex10 (peroxisomal biogenesis factor 10): acts upstream of or within, ISO | involved in, IEA; ISO
- Pex12 (peroxisomal biogenesis factor 12): acts upstream of or within, ISO | involved in, IEA; ISO
- Pex2 (peroxisomal biogenesis factor 2): acts upstream of or within, ISO | involved in, ISO
- Pex5 (peroxisomal biogenesis factor 5): acts upstream of or within, ISO | involved in, ISO
- Psap (prosaposin): involved in, IDA PMID:23690594
- Romo1 (reactive oxygen species modulator 1): involved in, ISS; IEA; ISO
- Smpd3 (sphingomyelin phosphodiesterase 3, neutral): acts upstream of or within, IMP PMID:17561096
- Src (src proto-oncogene, non-receptor tyrosine kinase): acts upstream of or within, IDA PMID:24190966 | involved in, IEA; ISO
- Trex1 (three prime repair exonuclease 1): acts upstream of or within, IMP PMID:23993650
- Txndc2 (thioredoxin domain containing 2 (spermatozoa)): acts upstream of or within, IGI with Nme8 (occurs in sperm) PMID:23707457
- Ucp1 (uncoupling protein 1 (mitochondrial, proton carrier)): involved in, IMP PMID:27027295

Genes annotated directly: involved in, ISO (10):
Ambp, Crygd, Cryge, Crygf, Ercc6l2, Mapk8, Ptprk, Slc8a1, Tet1, Trp53

Genes annotated directly: involved in, IEA; ISO (10):
- Fos (Fos proto-oncogene, AP-1 transcription factor subunit)
- Lrrk2 (leucine-rich repeat kinase 2)
- Mapk9 (mitogen-activated protein kinase 9)
- Ogg1 (8-oxoguanine DNA-glycosylase 1)
- Pdk2 (pyruvate dehydrogenase kinase, isoenzyme 2)
- Pex13 (peroxisomal biogenesis factor 13)
- Pex14 (peroxisomal biogenesis factor 14)
- Prdx3 (peroxiredoxin 3)
- Prdx5 (peroxiredoxin 5)
- Rps3 (ribosomal protein S3)

Further genes annotated to more specific terms (98):
- Abl1 (Abl proto-oncogene 1, non-receptor tyrosine kinase)
- Adprs (ADP-ribosylserine hydrolase)
- Ankzf1 (ankyrin repeat and zinc finger domain containing 1)
- Anxa1 (annexin A1)
- Apex1 (apurinic/apyrimidinic endonuclease 1)
- Apoa4 (apolipoprotein A-IV)
- Aqp1 (aquaporin 1)
- Atp7a (ATPase, copper transporting, alpha polypeptide)
- Axl (AXL receptor tyrosine kinase)
- Becn1 (beclin 1, autophagy related)
- Bnip3 (BCL2/adenovirus E1B interacting protein 3)
- Capn1 (calpain 1)
- Cat (catalase)
- Cbx8 (chromobox 8)
- Ccs (copper chaperone for superoxide dismutase)
- Cdk1 (cyclin dependent kinase 1)
- Cdkn2a (cyclin dependent kinase inhibitor 2A)
- Cfl1 (cofilin 1, non-muscle)
- Cpe (carboxypeptidase E)
- Cst3 (cystatin C)
- Cygb (cytoglobin)
- Cyp1b1 (cytochrome P450, family 1, subfamily b, polypeptide 1)
- Ect2 (epithelial cell transforming 2)
- Edn1 (endothelin 1)
- Ednra (endothelin receptor type A)
- Ern1 (endoplasmic reticulum to nucleus signalling 1)
- Ezh2 (enhancer of zeste 2 polycomb repressive complex 2 subunit)
- Fabp1 (fatty acid binding protein 1, liver)
- Fancc (Fanconi anemia, complementation group C)
- Foxo1 (forkhead box O1)
- Fxn (frataxin)
- Fyn (Fyn proto-oncogene, Src family tyrosine kinase)
- Glrx2 (glutaredoxin 2)
- Hdac2 (histone deacetylase 2)
- Hdac6 (histone deacetylase 6)
- Hsf1 (heat shock factor 1)
- Hsp90aa1 (heat shock protein 90, alpha (cytosolic), class A member 1)
- Hspa8 (heat shock protein family A (Hsp70) member 8)
- Il18rap (interleukin 18 receptor accessory protein)
- Il6 (interleukin 6)
- Kdm6b (KDM1 lysine (K)-specific demethylase 6B)
- Klf2 (Kruppel-like transcription factor 2 (lung))
- Klf4 (Kruppel-like transcription factor 4 (gut))
- Lcn2 (lipocalin 2)
- Map2k4 (mitogen-activated protein kinase kinase 4)
- Map3k5 (mitogen-activated protein kinase kinase kinase 5)
- Mapk13 (mitogen-activated protein kinase 13)
- Mapk7 (mitogen-activated protein kinase 7)
- Mb (myoglobin)
- Mdm2 (MDM2 proto-oncogene)
- Mpo (myeloperoxidase)
- Myb (Myb proto-oncogene, transcription factor)
- Net1 (neuroepithelial cell transforming gene 1)
- Nfe2l2 (nuclear factor, erythroid derived 2, like 2)
- Ngb (neuroglobin)
- Nos3 (nitric oxide synthase 3, endothelial cell)
- Nppa (natriuretic peptide type A)
- Nqo1 (NAD(P)H dehydrogenase, quinone 1)
- Oser1 (oxidative stress responsive serine rich 1)
- Parp1 (poly (ADP-ribose) polymerase family, member 1)
- Pcgf2 (polycomb group ring finger 2)
- Pcna (proliferating cell nuclear antigen)
- Pdcd10 (programmed cell death 10)
- Pdgfd (platelet-derived growth factor, D polypeptide)
- Pdgfrb (platelet derived growth factor receptor, beta polypeptide)
- Pjvk (pejvakin)
- Plekha1 (pleckstrin homology domain containing A1)
- Ppef2 (protein phosphatase, EF hand calcium-binding domain 2)
- Ppif (peptidylprolyl isomerase F (cyclophilin F))
- Ppp5c (protein phosphatase 5, catalytic subunit)
- Prdx1 (peroxiredoxin 1)
- Prdx2 (peroxiredoxin 2)
- Prkaa1 (protein kinase, AMP-activated, alpha 1 catalytic subunit)
- Prkcd (protein kinase C, delta)
- Rbfox2 (RNA binding protein, fox-1 homolog (C. elegans) 2)
- Rela (Rela proto-oncogene, NFKB subunit)
- Rhob (ras homolog family member B)
- Ripk1 (receptor (TNFRSF)-interacting serine-threonine kinase 1)
- Ripk3 (receptor-interacting serine-threonine kinase 3)
- Rnf146 (ring finger protein 146)
- Setx (senataxin)
- Sirpa (signal-regulatory protein alpha)
- Sirt1 (sirtuin 1)
- Sirt6 (sirtuin 6)
- Sod1 (superoxide dismutase 1, soluble)
- Sod2 (superoxide dismutase 2, mitochondrial)
- Sod3 (superoxide dismutase 3, extracellular)
- Sphk1 (sphingosine kinase 1)
- Stat6 (signal transducer and activator of transcription 6)
- Stk25 (serine/threonine kinase 25 (yeast))
- Tnfaip3 (tumor necrosis factor, alpha-induced protein 3)
- Top2b (topoisomerase (DNA) II beta)
- Trpa1 (transient receptor potential cation channel, subfamily A, member 1)
- Trpc6 (transient receptor potential cation channel, subfamily C, member 6)
- Trpm2 (transient receptor potential cation channel, subfamily M, member 2)
- Txn1 (thioredoxin 1)
- Zfp277 (zinc finger protein 277)
- Zfp580 (zinc finger protein 580)
